GO term: detoxification of zinc ion
Species: Drosophila melanogaster
Database: Gene Ontology annotations
Description: Any process that reduces or removes the toxicity of zinc ion. These include transport of zinc away from sensitive areas and to compartments or complexes whose purpose is sequestration of zinc ion.
Identifier: GO:0010312
Parent terms: is a detoxification of inorganic compound; part of stress response to zinc ion
Aspect: biological process
Evidence codes: IBA biological aspect of ancestor; IMP mutant phenotype

Genes annotated directly (12):
- Zip42C.1 (Zinc/iron regulated transporter-related protein 42C.1): involved in, IMP PMID:22693027; IMP PMID:23322169
- ZnT77C (Zinc transporter 77C): involved in, IMP PMID:23322169; IBA
- Zip89B (Zinc/iron regulated transporter-related protein 89B): involved in, IMP PMID:23322169
- Zip42C.2 (Zinc/iron regulated transporter-related protein 42C.2): involved in, IMP PMID:23322169
- ZnT63C (Zinc transporter 63C): involved in, IMP PMID:23322169; IBA
- ZnT33D (Zinc transporter 33D): involved in, IMP PMID:23322169
- ZnT35C (Zinc transporter 35C): involved in, IMP PMID:23322169; IMP PMID:28196538
- ZnT86D (Zinc transporter 86D): involved in, IMP PMID:23322169
- Catsup (Catecholamines up): involved in, IMP PMID:23322169
- Zip71B (Zinc/iron regulated transporter-related protein 71B): involved in, IMP PMID:28196538
- ZnT41F (Zinc transporter 41F): involved in, IMP PMID:23322169
- Zip99C (Zinc/iron regulated transporter-related protein 99C): involved in, IMP PMID:23322169
